micrognathia
Homo sapiens, Harmonizome dataset HPO Gene-Disease Associations

Developmental hypoplasia of the mandible. (Human Phenotype Ontology, HP_0000347)

Link: http://compbio.charite.de/hpoweb/showterm?id=HP:0000347
Set type: phenotype
Association: gene-phenotype associations by mapping disease genes to disease phenotypes
Measurement: association by data aggregation

Genes (384):
A2ML1, ABCC9, ABCD3, ABCD4, ACTB, ACTG1, ACTG2, ADAMTS2, AHDC1, ALG1, AMER1, ANK1, ANKRD11, ANTXR1, ARID1B, ARVCF, ARX, ASNS, ASXL1, ATP7A, ATR, ATRIP, ATRX, AXIN2, B3GALT6,
B3GAT3, B3GLCT, B9D1, B9D2, BANF1, BAZ1B, BDNF, BLM, BMP4, BMPER, BPNT2, BRAF, BRCA2, BRIP1, BUB1, BUB1B, BUB3, C12orf57, CANT1, CASK, CC2D2A, CCBE1, CCDC22, CD96, CDC6,
CDT1, CEP152, CEP290, CEP57, CHD7, CHL1, CHN1, CHRNA1, CHRND, CHRNE, CHRNG, CHST14, CILK1, CLCF1, CLIP2, CNTN4, COL10A1, COL11A1, COL11A2, COL1A1, COL1A2, COL2A1, COL3A1, COMT, COX7B,
CPAP, CRBN, CREBBP, CRLF1, CTDP1, CTNND2, CTSK, CYP1B1, D2HGDH, DCHS1, DDR2, DHCR24, DHCR7, DHODH, DIS3L2, DNA2, DNMT3B, DOCK6, DOK7, DPAGT1, DPM1, DPM2, DYNC2H1, DYNC2I1, DYNC2I2,
ECEL1, EDA, EDARADD, EDN1, EFEMP2, EFTUD2, EIF4A3, ELN, EMG1, EP300, EPG5, ERBB3, ERCC1, ERCC2, ERCC4, ERCC5, ERCC6, ESCO2, EXT1, EYA1, EZH2, FAM20C, FANCA, FANCB, FANCC,
FANCD2, FANCE, FANCF, FANCG, FANCI, FANCL, FANCM, FAT4, FBN1, FBN2, FGF10, FGF20, FGF3, FGFR1, FGFR2, FGFR3, FIG4, FLII, FLNA, FLNB, FLVCR2, FNBP4, FOXC1, FOXE1, GBA1,
GHR, GJA1, GLE1, GLI3, GNAI3, GNPAT, GP1BB, GPC6, GSC, GTF2I, GTF2IRD1, H19, HBA1, HBA2, HCCS, HDAC6, HDAC8, HDAC9, HIRA, HMGA2, HOXB1, HRAS, HSD17B4, HSPG2, HYLS1,
IDUA, IFT43, IFT80, IGBP1, IGF1, IRF6, ITGA8, KAT6B, KCNJ2, KDM5C, KIF7, KLHL41, KRAS, LBR, LEMD3, LETM1, LIFR, LIG4, LIMK1, LMNA, LRP4, LRP5, LTBP3, LTBP4, MAFB,
MBD5, MECP2, MED12, MKS1, MMP2, MSX1, MYCN, MYH3, MYH8, NAA10, NALCN, NBN, NECTIN1, NELFA, NFIX, NHEJ1, NIPBL, NOTCH2, NRAS, NSD1, NSD2, NSDHL, NSUN2, OCLN, OCRL,
OFD1, ORC1, ORC4, ORC6, OTX2, PALB2, PAX1, PAX6, PAX9, PCNT, PEPD, PEX1, PEX10, PEX11B, PEX12, PEX13, PEX14, PEX16, PEX19, PEX2, PEX26, PEX3, PEX5, PEX6, PEX7,
PGM1, PHGDH, PIEZO2, PIGA, PIGN, PIK3R1, PITX2, PKHD1, PLA2G6, PLCB4, POLD1, POLR1C, POLR1D, POMGNT1, PQBP1, PREPL, PRRX1, PSAT1, PTDSS1, PTEN, PTF1A, PTH1R, PTPN11, PUS1, RAB18,
RAB23, RAB3GAP1, RAB3GAP2, RAB40AL, RAD21, RAD51C, RAF1, RAI1, RAPSN, RARB, RB1, RBBP8, RBM10, RBM8A, RECQL4, RET, RFC2, RIPK4, RIT1, RMRP, RNU4ATAC, ROR2, RPGRIP1, RPGRIP1L, RPL5,
RPS19, RUNX2, SATB2, SC5D, SCN4A, SEMA3E, SEMA5A, SERPINH1, SETBP1, SETD5, SF3B4, SH2B1, SH3PXD2B, SHOX, SIM1, SIX1, SIX5, SIX6, SKI, SLC25A19, SLC26A2, SLC2A10, SLC35A3, SLC3A1, SLCO5A1,
SLX4, SMC1A, SMC3, SMOC1, SOS1, SOX9, SP7, SPEG, SPRED1, STAC3, STRA6, SULF1, TBC1D20, TBCE, TBL2, TBX1, TBX15, TBX4, TCOF1, TCTN2, TCTN3, TFAP2A, TGFA, TGFB2, TGFBR1,
TGFBR2, TMCO1, TMEM216, TMEM231, TMEM67, TMEM70, TNNI2, TNNT3, TP63, TPM2, TRIP11, TRPS1, UBA1, UBB, UBE3B, UFD1, UPF3B, VPS13B, VPS33B, WASHC5, WDPCP, WDR35, WNT10A, WNT3, WNT5A,
WNT7A, WT1, YARS2, ZBTB18, ZBTB24, ZC4H2, ZDHHC9, ZMPSTE24, ZNF335
